spinal disease
Rattus norvegicus, Alliance of Genome Resources disease annotations

A bone disease that is located in the spine.

Identifier: DOID:0060564
Synonyms: spinal diseases
Parent terms: is a bone disease
Child terms with annotated genes: spondylocostal dysostosis (7); atelosteogenesis (2); lethal congenital contracture syndrome (15); chronic recurrent multifocal osteomyelitis (4); autosomal recessive cerebral arteriopathy with subcortical infarcts and leukoencephalopathy 2 (1); vertebral hypersegmentation and orofacial anomalies (2); spondyloepimetaphyseal dysplasia (37); acromesomelic dysplasia, Maroteaux type (1); achondrogenesis type IA (1); X-linked spondyloepiphyseal dysplasia tarda (2); autosomal dominant osteopetrosis 2 (1); Klippel-Feil syndrome (4); KBG syndrome (1); spondylosis (2); high grade glioma (295); spondylitis (42); Spinal Curvatures (46); Spinal Osteophytosis (1); Ossification of Posterior Longitudinal Ligament (2); Spinal Osteochondrosis (2)
Further genes annotated only to more specific terms: 447
Evidence codes: IEA electronic annotation; IEP expression pattern; IMP mutant phenotype

Associated genes (20):
- Apoa4 (apolipoprotein A4): marker via orthology, IEA based on APOA4 (Hsa)
- Mir223 (microRNA 223): marker via orthology, IEA based on MIR223 (Hsa)
- Tnfrsf1b (TNF receptor superfamily member 1B): implicated via orthology, IEA based on TNFRSF1B (Hsa)
- Htr2a (5-hydroxytryptamine receptor 2A): marker, IEP PMID:25584948
- Kmt2d (lysine methyltransferase 2D): marker via orthology, IEA based on KMT2D (Hsa)
- Gc (vitamin D binding protein): marker via orthology, IEA based on GC (Hsa)
- Tnf (tumor necrosis factor): marker, IEP PMID:24826482
- Akt1 (AKT serine/threonine kinase 1): marker via orthology, IEA based on AKT1 (Hsa)
- Ctsl (cathepsin L): marker, IEP PMID:15758467
- Enpp1 (ectonucleotide pyrophosphatase/phosphodiesterase 1): implicated via orthology, IEA based on ENPP1 (Hsa)
- Tsc1 (TSC complex subunit 1): implicated via orthology, IEA based on Tsc1 (Mmu)
- Flnb (filamin B): implicated via orthology, IEA based on FLNB (Hsa)
- Bdnf (brain-derived neurotrophic factor): marker, IEP PMID:14615047
- Il33 (interleukin 33): marker, IEP PMID:29329586
- Igf1 (insulin-like growth factor 1): implicated, IMP PMID:21037532
- Cx3cl1 (C-X3-C motif chemokine ligand 1): marker, IEP PMID:21224760
- Penk (proenkephalin): marker, IEP PMID:11501038
- Il1rl1 (interleukin 1 receptor-like 1): marker, IEP PMID:29329586
- Hif1a (hypoxia inducible factor 1 subunit alpha): implicated via orthology, IEA based on HIF1A (Hsa)
- Cx3cr1 (C-X3-C motif chemokine receptor 1): marker, IEP PMID:21224760
